Compounds and their targets, DGIdb
Organism: Homo sapiens

NG291: BDKRB2 (agonist; GuideToPharmacology)
[125I][TYR8]BRADYKININ: BDKRB2 (agonist; GuideToPharmacology)
JMV1116: BDKRB2 (agonist; GuideToPharmacology)
[PHE8,ψ(CH2-NH)ARG9]BK: BDKRB2 (agonist; GuideToPharmacology)
KALLIDIN: BDKRB2 (agonist; GuideToPharmacology); BDKRB1 (agonist; GuideToPharmacology)
BRADYKININ: BDKRB2 (agonist; GuideToPharmacology, TTD); BDKRB1 (agonist; GuideToPharmacology)
ICATIBANT ACETATE: BDKRB2 (inhibitor; ChEMBL)
ANATIBANT: BDKRB2 (inhibitor; ChEMBL, GuideToPharmacology, TTD, TdgClinicalTrial)
FASITIBANT CHLORIDE: BDKRB2 (inhibitor; ChEMBL, TTD)
WIN 64338: BDKRB2 (inhibitor; GuideToPharmacology)
FR173657: BDKRB2 (inhibitor; GuideToPharmacology)
COMPOUND 3 [PMID: 32636746]: BDKRB2 (inhibitor; GuideToPharmacology)
[3H]NPC17731: BDKRB2 (inhibitor; GuideToPharmacology)
[125I]HPP-HOE140: BDKRB2 (inhibitor; GuideToPharmacology)
NPC-567: BDKRB2 (inhibitor; GuideToPharmacology)
BRADYZIDE: BDKRB2 (inhibitor; GuideToPharmacology)
DEUCRICTIBANT: BDKRB2 (inhibitor; GuideToPharmacology)
FR167344: BDKRB2 (inhibitor; GuideToPharmacology)
[THI5,8,D-PHE7]BRADYKININ: BDKRB2 (inhibitor; GuideToPharmacology)
NPC-349: BDKRB2 (inhibitor; GuideToPharmacology)
NPC 17731: BDKRB2 (inhibitor; GuideToPharmacology); BDKRB1 (inhibitor; GuideToPharmacology)
B-9430: BDKRB2 (inhibitor; GuideToPharmacology); BDKRB1 (inhibitor; GuideToPharmacology)
ICATIBANT: BDKRB2 (inhibitor; GuideToPharmacology, TEND, TTD, TdgClinicalTrial); BDKRB1 (inhibitor; GuideToPharmacology)
VERTEPORFIN: BDNF (NCI)
RNA POLYMERASE INHIBITOR: BDNF (NCI)
POLYSIALIC ACID: BDNF (NCI)
NORMAL SALINE: BDNF (NCI)
NYSTATIN: BDNF (NCI); PLG (NCI); SLC2A4 (NCI)
TYROSINE HYDROXYLASE INHIBITOR: BDNF (NCI); SLC6A2 (NCI)
PYM-50028: BDNF (TTD)
RECOMBINANT COLONY STIMULATING FACTOR: BGLAP (NCI); COL18A1 (NCI)
ISOFLAVONE: BGLAP (NCI); CP (NCI); CYP2E1 (NCI)
BESTATIN METHYL ESTER: BIRC2 (DTC); CRABP2 (DTC); BIRC3 (DTC)
PMID25980951-Compound-18: BIRC2 (TTD)
PMID25980951-Compound-17: BIRC2 (TTD)
PMID25980951-Compound-16: BIRC2 (TTD)
PMID25980951-Compound-44: BIRC2 (TTD); BIRC3 (TTD); XIAP (TTD)
PMID25980951-Compound-27: BIRC2 (TTD); BIRC3 (TTD); XIAP (TTD)
PMID25980951-Compound-1: BIRC2 (TTD); BIRC3 (TTD); XIAP (TTD)
PMID25980951-Compound-43: BIRC2 (TTD); BIRC3 (TTD); XIAP (TTD)
